Set: Dermatitis Herpetiformis DH
Species: Homo sapiens
Database: Enrichr library MAGMA Drugs and Diseases
Set type: genes mapped to variants associated with a trait
Resource: https://github.com/nybell/drugsets/tree/main/DATA/GENESETS

Genes (11):
CYP1A2, CYP2D6, CYP2C9, G6PD, GNRH1, CYP3A4, HLA-DRB1, DHFR, HLA-B, HLA-A, CYB5R3
